congenital nonspherocytic hemolytic anemia 8
Xenopus laevis, Alliance of Genome Resources disease annotations

A congenital nonspherocytic hemolytic anemia that has material basis in homozygous or compound heterozygous mutation in the UMPH1 gene (NT5C3A) on chromosome 7p14.

Identifier: DOID:0051007
Synonyms: CNSHA8; hemolytic anemia due to P5N deficiency; HEMOLYTIC ANEMIA DUE TO PYRIMIDINE 5' NUCLEOTIDASE DEFICIENCY; Hemolytic Anemia due to Pyrimidine 5-Prime Nucleotidase Deficiency; Hemolytic Anemia due to UMPH1 Deficiency; Hemolytic Anemia due to Uridine 5-Prime Monophosphate Hydrolase Deficiency
Parent terms: is a autosomal recessive disease; is a congenital nonspherocytic hemolytic anemia
Evidence codes: IEA electronic annotation

Associated genes (1):
- nt5c3a.L (5'-nucleotidase, cytosolic IIIA L homeolog): implicated via orthology, IEA based on NT5C3A (Hsa)
